microRNA set: RP11-298I3.4
Species: Homo sapiens
Database: miEAA, NPInter mature

microRNAs (2):
- hsa-miR-335-3p
- hsa-miR-138-2-3p
